# Cytotoxic T cell - Kidney

Organism: Homo sapiens
Source: Enrichr library HuBMAP ASCTplusB augmented 2022
Set type: marker genes of a cell type
Resource: https://hubmapconsortium.github.io/ccf-asct-reporter/

Genes (101):
MNDA, CCL4, CD8B, HCLS1, SIT1, VSIG4, IGLC2, TRDC, SLAMF1, GNLY, CCR5, HCST, ITGAL, CCR1, CCRL2, CD1C, FCER1A, NKG7, RGS18, P2RX7, GZMA, PARVG, CST7, CTSW, BIN2,
CCL3, LY86, IGKC, PLEK, MPEG1, NCF4, TRAT1, FCER1G, RNASE6, GMFG, GPR65, C16orf54, HLA-DRA, CXCL9, FCGR2B, CD53, CLEC10A, GIMAP8, MS4A7, CD244, SH2D1A, LCP2, AOAH, C3AR1, MS4A4A,
THEMIS, CCR2, SAMSN1, TRBC2, GIMAP5, IL2RG, CCL5, CD300A, GZMB, TRBC1, GZMH, CD48, C1QB, GZMK, CD300LF, CD2, CD86, TNFRSF1B, MS4A6A, LAIR1, SIGLEC7, DOK2, PTPRC, IL12RB1, GIMAP4,
SELP, C1QA, TNFSF8, PRF1, FGR, CYTH4, CD3E, IDO1, IRAG2, FCGR3A, CCL4L2, C1QC, TRGC1, GIMAP2, FYB1, GIMAP7, CD3D, TRGC2, TMEM273, LYZ, TRAC, SLA, TYROBP, GIMAP6, CARD16,
JAML
